ZNF114 (zinc finger protein 114)
Homo sapiens, ChEA3 tissue library, adipose

Content: genes co-expressed with the factor in samples of this tissue

Co-expressed genes (300):
LRRC57, ZKSCAN3, RP11-169L17.3, ST8SIA5, L2HGDH, CDC20B, GPR82, ACBD7, RNFT2, GYG2P1, RP5-1000K24.2, ADGRF1, CCDC125, AL023806.1, MAB21L3, IYD, LINC02898, OPHN1, OR7E94P, SLC35E3, CFAP97D1, OLA1P3, ZNF620, MAS1, LPAL2,
TNFRSF9, PRR19, ZNF665, HTN3, MCF2L2, SLC27A5, C4orf36, SPC25, STK33, CFAP74, FRK, ZNF713, KPNA5, TMEM212, UNC80, NCMAP, ATP10B, FSIP2, CYB5R5, SLCO1A2, PARP15, NPAP1, ZC3H11D, PCDHA9, RP11-231P20.2,
KCNA7, WDPCP, ZNF556, HAMP, CYSLTR1, TBC1D32, NEDD4, BCL2L14, RPAP2, RPS6P20, GABRB3, CEACAM22P, STMND1, GSG1, SULT1B1, TMEM182, HERC2P5, RHBG, HERC2P8, IDO2, SLC13A5, XKR9, HYKK, ZNF554, LIN28A,
UTS2B, RP11-153M7.3, HELB, WDR87, CYP2B6, FAM47E, FTO, DAND5, SLC6A20, SH2D3A, ALOX12P2, SPIRE2, PGM5P2, CCDC150, ZNF519, FIRRM, CA5A, ATP9B, FAM228B, OR4A14P, C12orf76, CFAP54, ZNF774, MIPOL1, FAM227A,
CTB-134H23.3, AP005901.1, ASTN2, ABHD12B, AC012513.4, ATXN3, OR7D2, ZNF716, ELOCP33, HHLA1, RIMS2, PEX26, KYNU, SGSM1, FAM241A, MTCO1P1, SLC5A5, RASEF, CYP3A43, NOS1, HRG, ADAM3A, RP11-455G16.1, ANKRD36BP2, PDE6A,
SFTPB, TERB1, CCDC122, KIF6, INTU, SLC9A4, HHLA2, DCDC1, POU2AF1, RP11-624J6.2, RP11-526A4.1, LRTOMT, AL354828.1, ZNF670-ZNF695, ZFP42, PACRGL, NIBAN3, PPP5D1P, ORC4, GLB1L3, C2orf81, TCF23, MTCO3P39, PTGES3L, TMPRSS11BNL,
ADGRD2, TMEM45A, OR11A1, AGBL1, PATE4, CRX, SPINK9, ODF2L, P2RX5-TAX1BP3, HTRA4, TMEM116, MTND5P32, ELMOD1, NOS2P3, MTRFR, MYT1L, BCL2L15, NOPCHAP1, CYP8B1, CCDC30, CFAP92, MOBP, SLC28A2, AC016712.1, ZNF793,
ASB3, HTN1, MAST1, PCDH11Y, TBC1D8B, MAP3K15, IZUMO2, HTR1D, ADAMTSL3, SLC19A4P, AKR1B15, SFT2D2, RP11-809N15.3, CDHR4, CMSS1, HNRNPA1P40, RP4-701O16.5, MORC4, ANXA13, SCGB3A2, SLC26A8, BLOC1S6, GNRHR2, CTD-2311M21.2, ATP1B4,
KIAA2012, AL356289.1, RP11-566K19.12, LRRK1, RP11-153I24.5, LDHBP1, KLF2P4, CYP3A5, MTND5P35, FUT2, C4BPB, AK9, TEX9, PDE4C, CHRNB4, UGT2A1, FAM9B, POU5F1, STRC, CCL28, CTC-539A10.7, RP11-382D8.5, GADL1, ZNF365, SHISA9,
AP006285.1, AP006285.2, PTCHD1, NADSYN1, MYLK3, WTIP, IGHVII-30-43, CEACAM8, AC009967.3, MTND1P14, MROH7, KCNJ6, CDH8, ZNF660, WFDC1, RP11-58E21.1, TSPAN10, GOSR1, MTND5P13, REL, MTND5P12, AP1S3, RP11-44D5.1, PCDH11X, GALNTL6,
PRR23B, KIAA1328, UPB1, RP11-209M4.1, UGT1A1, POU5F1B, TMEM236, PRR27, MS4A18, DENND2C, LDHAL6CP, ZSCAN30, RNF222, ABCC13, PRDM7, EYS, GABPB2, SLC2A11, GLRA3, C13orf42, HAP1, CFAP251, FUT3, ZNF470, GABRP,
RPS6KA5, AGBL4, PCSK5, AC110926.4, ZNF585B, RP11-240B13.2, BP-21201H5.1, MDS2, RP11-10O17.1, SSX2B, ZNF724, AL354828.2, CATSPERG, FBXL18, CTD-2521M24.4, ADGRG4, HMGB1P39, MED15P9, CALB1, FAR2P1, CYB5R4, RP11-208P4.1, UGT3A1, ABCC9, ALG11
